Organism: Homo sapiens
Source: Harmonizome dataset NURSA Protein Complexes
Set type: protein complex
Association: protein-protein complex associations by identification of protein in complex recovered using IP-MS
Measurement: protein complex by immuno-precipitation followed by mass spectrometry

Genes (64):
- ACTB (actin beta)
- ACTC1 (actin alpha cardiac muscle 1)
- AHNAK (AHNAK nucleoprotein)
- ALDOA (aldolase, fructose-bisphosphate A)
- CLTC (clathrin heavy chain)
- DCD (dermcidin)
- DDX17 (DEAD-box helicase 17)
- DDX5 (DEAD-box helicase 5)
- EEF1A1 (eukaryotic translation elongation factor 1 alpha 1)
- EEF1A2 (eukaryotic translation elongation factor 1 alpha 2)
- EEF2 (eukaryotic translation elongation factor 2)
- ENO1 (enolase 1)
- EXOSC9 (exosome component 9)
- GAPDH (glyceraldehyde-3-phosphate dehydrogenase)
- GCN1 (GCN1 activator of EIF2AK4)
- H2AC8 (H2A clustered histone 8)
- H2BC10 (H2B clustered histone 10)
- HIP1R (huntingtin interacting protein 1 related)
- HNRNPC (heterogeneous nuclear ribonucleoprotein C)
- HNRNPK (heterogeneous nuclear ribonucleoprotein K)
- HNRNPM (heterogeneous nuclear ribonucleoprotein M)
- HRNR (hornerin)
- HSP90AA1 (heat shock protein 90 alpha family class A member 1)
- HSP90AB1 (heat shock protein 90 alpha family class B member 1)
- HSPA1B (heat shock protein family A (Hsp70) member 1B)
- HSPA1L (heat shock protein family A (Hsp70) member 1 like)
- HSPA5 (heat shock protein family A (Hsp70) member 5)
- HSPA6 (heat shock protein family A (Hsp70) member 6)
- HSPA8 (heat shock protein family A (Hsp70) member 8)
- HSPA9 (heat shock protein family A (Hsp70) member 9)
- HSPD1 (heat shock protein family D (Hsp60) member 1)
- HUWE1 (HECT, UBA and WWE domain containing E3 ubiquitin protein ligase 1)
- IGFBP3 (insulin like growth factor binding protein 3)
- LDHA (lactate dehydrogenase A)
- LMNA (lamin A/C)
- MATR3 (matrin 3)
- MYH14 (myosin heavy chain 14)
- NOLC1 (nucleolar and coiled-body phosphoprotein 1)
- NUCLEOLIN (nucleolin multifunctional protein)
- PARP1 (poly(ADP-ribose) polymerase 1)
- PCBP1 (poly(rC) binding protein 1)
- PCBP2 (poly(rC) binding protein 2)
- PKM (pyruvate kinase M1/2)
- PRDX2 (peroxiredoxin 2)
- PSME3 (proteasome activator subunit 3)
- PUF60 (poly(U) binding splicing factor 60)
- RAN (RAN, member RAS oncogene family)
- RPLP1 (ribosomal protein lateral stalk subunit P1)
- RPS27A (ribosomal protein S27a)
- RPS3A (ribosomal protein S3A)
- RPS8 (ribosomal protein S8)
- SFPQ (splicing factor proline and glutamine rich)
- SNRPA (small nuclear ribonucleoprotein polypeptide A)
- SNRPA1 (small nuclear ribonucleoprotein polypeptide A')
- TARDBP (TAR DNA binding protein)
- TRIM21 (tripartite motif containing 21)
- TRIM28 (tripartite motif containing 28)
- TUBA1B (tubulin alpha 1b)
- TUBA3E (tubulin alpha 3e)
- TUBB (tubulin beta class I)
- TUBB4B (tubulin beta 4B class IVb)
- U2AF1 (U2 small nuclear RNA auxiliary factor 1)
- UBA1 (ubiquitin like modifier activating enzyme 1)
- VIM (vimentin)

Gene set: BL671 (HUWE1)
